Set: PMC3229113-gmb-34-1-587-suppl1.pdf-5-AURKA AURKA
Species: Homo sapiens
Database: Enrichr library Rummagene kinases
Study: PMC3229113
Set type: gene sets mined from supplementary tables of open-access papers
Resource: https://rummagene.com/

Genes (41):
AAK1 AURKB AURKC BMP2K BUB1 BUB1B CAMKK1 CAMKK2 CDC7 CHUK CSNK2A1 CSNK2A2 CSNK2A3 ERN1 GAK HASPIN IKBKB IKBKE MOS NEK10 NEK11 NEK2 NEK3 NEK4 NEK5
NEK6 NEK7 NEK8 NEK9 NRBP1 NRBP2 PDIK1L PINK1 RNASEL SBK2 STK16 STK35 TBK1 TEX14 TP53RK UHMK1
